Organism: Homo sapiens
Source: Harmonizome dataset DisGeNET Gene-Disease Associations
Set type: disease
Association: gene-disease associations curated from genetic association studies
Measurement: genetic association by data aggregation from genome-wide association and other genetic association studies

Genes (1140):
ENPP3, LINC02210-CRHR1, ITGB3, CDKN2A, MED17, PDCD6, NCR3, FANCD2, NGF, PAK1, SMAD2, STAT6, BMP7, FMO2, PPT1, KLF10, PDIK1L, REN, MUC4, NR2C2, CBLL2, PDCD1, IL7, KITLG, TBPL2,
PIK3CG, STX5, KIR2DS1, WNT3A, SEMA6A, SOX2, TRPC6, MUL1, NCAM1, LBR, DAPK1, PDGFRA, SCGB3A1, MSI1, PARP1, SNAI1, MMP1, NCOA6, CYP2C19, ALOX15, LGALS1, SOX9, HSPD1, PTPN22, TWIST1,
HIF1A, IGFBP6, CXCR2, RASSF2, OXTR, PIK3CA, CPB2, ERVW-1, TPT1, HDAC3, NR5A2, PNN, SFXN1, LEFTY2, HLA-G, NCOA2, ANO4, DEFB4B, FCGR3A, SCN11A, TGFB2, LGR5, LILRB2, ERCC2, HSD17B13,
PTBP1, BECN1, NR2F2, PRKCB, CCL19, MMP24, ICAM1, SUCLG2, XBP1, PROK1, GALNT3, PRKN, DKK1, IL1R1, ACACA, PPP5C, CLDN3, EMX2, HLA-DPB1, PSIP1, TYROBP, GLI3, SSTR4, CRB3, IL23A,
CD48, ANK1, GJA1, PDE1C, CIB1, MMP12, PLG, CD82, MYDGF, DNMT3L, LIMK1, IL1A, MEGF8, ADRA2B, H4C4, EPOR, IFNG, CCNE2, DNMT3A, SNCG, HBEGF, UGT1A1, VEGFA, IRS2, HCK,
ULBP3, CXCR1, CSF2, AGFG2, EZR, RGS6, H4C16, IFNA1, KIR2DL4, TERT, XRCC1, GDNF, P2RX3, NAALADL2, CXCR4, COPS2, BRS3, TTC39B, H4C12, VPS53, PSMD10, LRRK2, EPHB4, HOXA11, IL2RA,
CCK, TIMP3, HSPA4, CYP4F3, BDNF, IGFBP1, LAMC3, ACTN1, OSR2, INHBA, USP10, AKAP13, SIRT1, TLR2, LPAR2, RXRA, ERBB2, NAA16, ITGA2, FSHB, BCL10, TBX21, ITGA5, ATG3, USP17L2,
MAT2A, NME1, NCR1, TMOD3, POU5F1, ARG1, LAMB1, SMARCA1, CD274, MTA2, BIRC3, CCL22, CX3CR1, IMPA2, ESR1, S100A4, FPR2, CD44, ZP3, BCL2L11, UCHL1, CCN2, PIK3CB, FSCN1, TXN,
CCR5, VTA1, CCL5, MPO, OLFM4, CALHM3, NFE2L2, ANG, SLC2A1, SLC1A1, CSF1R, CYP11A1, PDCD4, GABPA, AHSA1, MYB, SSTR1, HES5, LGALS9, SPP1, SARDH, AIF1, H4C11, HOXB4, WT1,
DCTN4, INSR, DNM1L, SMARCC1, HLA-DQB1, NEDD4L, NTN4, H4C3, SHC1, RHOA, FST, HGF, BCL2, TSPO, MEIS1, ARID3B, CASR, GC, SRD5A2, CFTR, CALD1, FAM180A, PCNA, IL13, UTS2,
PPP2R1A, TEK, CX3CL1, GATA6, IER3, TET1, IL1R2, KIR2DL3, STAT4, REM1, TNS1, HNF1B, RNF34, DUSP1, SEMA3C, RNF19A, ERCC6, CDK2, B2M, CXCL10, ELAVL2, CCR2, CCL21, HSD11B2, MMP2,
GPX3, LIPG, LGALS3, GORASP1, NOD1, EXTL3, SELL, CSK, ARID1A, MIA, SERPINF1, ARX, STC1, AGRP, IL11, PGF, ABCC9, SCO2, MUC17, AREG, CD163, CRH, AKT1, VPS11, AGBL4,
TREM2, ARTN, FOXP3, GPR42, IL17D, TRERF1, IFNGR1, ST6GALNAC1, FJX1, CLCN3, IL2, NFKBIA, DCLRE1C, DCTN6, LIFR, MBL2, RBPJ, EGFR, F3, NUP210, SULT1E1, PTGFR, IFI27, AIMP2, KISS1R,
CYP26A1, IDO1, SST, IL18R1, CD34, RMDN2, HSD17B1, BRD8, HOXA10, MS4A1, AKR1C1, LAMC2, AMHR2, ASTN2, NR5A1, NTF3, CD200, TSLP, IL16, AGTR1, TBX1, PPIG, IL21, KIR3DL2, CCL1,
KLRK1, GFM1, HMGB1, ANGPT1, PTPRC, SLC40A1, NRAS, KIF20A, VIP, TICAM2, GALT, SIGLEC7, BIRC5, F2RL1, MMP9, TXNIP, UST, RARRES2, BCAR1, SERPINH1, SMPDL3A, UCN2, STAT3, SOX15, NTRK2,
COL12A1, CD68, DCSTAMP, ADRA1A, MST1R, UCN, SEMA3E, ABI3BP, MT-CO2, C1R, CD36, CUX1, CD226, ACVR2B, IFIT1, MAK16, PAX2, EFNB2, CADM2, SRR, TACSTD2, MAP2, ITGAM, PTGS2, NOTCH1,
CDKN1A, GSTM2, DUSP6, ENPP1, S100B, CEBPA, KISS1, TNC, RUNX3, TET3, HSH2D, NECTIN4, CAPN14, TNFRSF11B, TRPV1, SERPING1, HSPA14, FN1, MAOB, AGR2, DRD2, DEFB4A, IL37, LIF, HDAC1,
EPCAM, HS3ST3B1, CRP, ABCB6, SDC4, MDK, CTCF, IL1RN, NOS1, SH3BP4, SYT1, IGSF8, PF4, GDF3, IL15, TNFSF13B, DICER1, FKBP4, NR0B2, CRMP1, DPYSL2, PTPRD, DAPK2, CDKN3, IL1B,
BRAF, NR2F6, UTRN, SLC22A23, H4C15, TUG1, IFNA13, CD19, DIO2, F2, RHOG, KIFAP3, CTHRC1, CRHR2, NR1I2, LHCGR, ENTPD1, ACTA1, SULT1A1, IL31, CRHR1, ELAVL1, VEZT, DCN, RARRES1,
KLF13, MAP2K7, HPGDS, TOB1, BIRC2, IL17A, LEPR, GJB2, SHBG, ARSD, FGF9, TMED7, EGF, CCL11, HSD17B2, GRB2, CREB1, RUNX1, CCR8, SLC7A8, IL12RB1, ZFP36, PPARG, APOA2, GNRH1,
CGA, HECW1, TNFRSF6B, ALB, TGFB1I1, PDGFA, PAK4, ETS1, ACTN4, RFLNA, CNIH3, CCL25, TAGLN, KIR2DS5, ATAD3A, ANXA2, GSTT1, MUC1, CASP3, KNG1, KHSRP, PLXND1, RASA1, RHOF, RASL11A,
H3-4, LGALS4, OGG1, CSF1, NDRG1, LYN, TCF3, TNFSF10, AGTR2, AGT, STC2, ADA, IL18, CXCL14, RASGRP1, PON1, KCNQ2, YWHAZ, SLC16A6, MYLIP, AXL, ZNRD2, EIF3E, MAPK3, HMGA1,
LOX, CD40LG, SNAI2, CXCL5, CXCL8, SERPINE1, DECR1, CDK4, PTGES, NR2C1, ARHGAP28, NDNF, EPHA3, GPX4, SRA1, KIR2DL1, LPAR3, SRY, KRT20, MIF, MAP1LC3B, NUP62, FCRL3, ACP1, SGPP2,
CRIPTO, GREM1, PRLR, INTU, FEN1, CLOCK, HERC5, POLDIP2, PF4V1, CHRM3, GSTP1, DDX5, SYBU, LPAR5, NT5E, MUC16, SKAP1, DEPP1, TIMP4, TGFB1, ANGPT2, SELE, LEP, CCNB1, NEFM,
INHA, FASLG, NHS, FOS, ANTXR2, VEGFC, RBFOX1, HPSE, DOK1, TMPRSS13, GRIN2D, STMN1, BEND5, MLH1, S1PR1, CCDC22, IGF1R, IL12B, LTB4R, SFRP1, COL18A1, CXCL9, H4C5, SLIT3, BCL2L1,
CRK, HDAC9, TYK2, MME, SYP, NOTCH4, CXCL13, HCLS1, AKR1C2, STN1, SULF2, KLRC1, LHB, PVR, MAOA, EPO, DLL4, FBN1, PLA2G2A, CDC42, NGFR, ESRRB, LPAR1, CEBPB, SLC52A1,
CYP17A1, TIMP2, KLF11, GTF2H1, UGT2B28, IL34, MET, GNRHR, CD74, CDH3, CAT, HPGD, CLDN4, ZNF366, GATM, HAS1, SLC20A1, IL22, STIP1, SLC2A4, MRC1, NAT2, CARD11, APEX1, PDGFRB,
DNMT3B, MAPK1, LOXL1, BTK, FOXO3, POLE, H2AX, BMPR1B, HLA-C, TERF1, VCAM1, CD55, GATA2, ZNF217, WNT7A, VDR, CXCR3, PTEN, SIRPA, JAK1, BTG1, HK1, GSTM1, NCOA1, AFAP1,
FOXP2, ARNT, SPHKAP, NR3C2, LMOD1, MMP7, ADM, CACYBP, HLA-DRB1, ANXA1, NECTIN1, LILRB1, SFRP2, CRABP2, CYP1B1, ABCC4, DENR, MAPK14, HPRT1, FLT1, RNASE3, RELA, TPM3, VCAN, XRCC4,
PLXNC1, RMDN1, XRCC3, CETP, ALPI, KLRC4-KLRK1, PLCB4, CD86, NINJ1, CCL2, ZHX2, GBA1, RHOC, BMP4, CRISPLD2, ULBP2, CHST3, H4C8, CCL17, MECP2, ADAR, HNF4A, CDKN1B, PECAM1, THY1,
F2R, ADIPOQ, CCL16, CDC73, SERPINB2, RORB, KRAS, FOXO1, FOXM1, DHRS11, BSG, PEA15, CNR2, DLX3, PGR, AHR, IL17F, ACKR3, PNO1, MED4, TGFB3, SRL, H4C6, RB1, SLC33A1,
ITGB8, PRKCA, HOXA13, TGM2, TGFBR1, ANKRD1, MAGT1, DPP6, RMDN3, TCFL5, CD47, TPSG1, SAG, FBLN1, CADM1, EZH2, PPARGC1A, ISG20, SRRM2, SERPINA1, PRELP, TECR, MAS1, C2, HLA-B,
NDUFA13, KCNQ1, TIMP1, CREB3L1, IL33, CTNNB1, YBX1, AQP2, CDH15, CSF3, PTGER4, GREB1, THRA, IAPP, BCAR3, CHD5, NR4A1, NCOA3, FMNL2, IL27, ZEB1, CCDC80, KIR3DL1, CYP1A2, MAP2K1,
LMNB1, MMP13, BCL6, ZP4, CCR7, SMOC2, CD79A, GRAP2, GATA3, FSHR, GPNMB, BNC2, GPER1, CCDC170, ACTA2, HSD17B7, PAPPA, MAP3K4, PTN, CACNA1A, BRCA1, TYMP, CYP1A1, GH1, BMS1,
BAG6, CLDN7, NRP1, ROBO4, EPHB2, CFD, MED12, PAX8, SRD5A1, CXCL16, VAV1, ENTPD2, HSD3B2, DOCK11, GHRHR, CYP2B6, AXIN1, SOD2, ITGB1, FGFR2, SLC2A3, LMLN, CDC6, CFI, CSE1L,
LTA, GALNT6, COL1A1, CLDN11, RARB, FCGR3B, AR, MUC2, PLAU, MED16, FGA, NRN1, GSTK1, APOE, FPR1, TNFRSF1B, FOXA2, DUSP2, RGPD2, THBS1, WNT4, HSD3B1, PSMD2, HDAC2, IL4,
HMGA2, SOD1, PTGER2, CCN1, CCND1, SKP2, KLF9, SLC38A1, TACR1, PAEP, CCNE1, CYP19A1, EDNRA, CYP21A2, P2RX5, IL32, S100A1, EDN1, BRD2, NR1D2, TCF21, PDLIM5, TMED7-TICAM2, IL10, IPO13,
ITGAV, CARM1, CNR1, MYC, PSEN1, TRO, SYNE1, MANEA, MYL9, YAP1, JUN, MMP14, HEY1, FGD6, TNFRSF1A, GSK3B, PRRT2, ESR2, MST1, SMAD4, CDK1, SELENOP, DPP4, PHB1, PLCB1,
CA2, SH2D1A, LPA, EIF4EBP1, NPTX2, BAX, UCN3, IL6, WNK1, HYAL2, FGF2, LTF, KHDRBS1, S100A6, VIM, EBAG9, CALCA, CAB39L, AQP9, RBMS3, AKR1B1, NANOG, AHSG, C5, DLX5,
KDR, CHUK, TLR4, SULT2A1, CCL14, SDC1, GPBAR1, POSTN, ACE, HAND2, CFL1, AMH, LIPC, CLDN1, FAS, FKBP5, MNAT1, IL2RB, MSH6, MAPK8, VTN, CTH, SYNJ2, ROCK2, MDM2,
DNMT1, LTB4R2, LIPE, UTF1, S1PR2, TP53, ERCC1, MSTN, H4C9, HP, IL1RAP, TRH, AHRR, CLDN5, IHH, GKN1, H4C14, SMAD3, SLC6A4, LOC105371045, FZD7, USF2, OR9Q1, CXCL1, ILK,
GLI1, NOS3, BRCA2, PROM1, ROS1, CCR9, TNF, GHRH, CYB5A, STAR, MTA1, RETN, CDH1, H4C13, EIF1, CXCR6, TFF3, SPARCL1, CDK6, C9, ITGB3BP, NFKB1, AQP1, HTRA1, AQP5,
NLRC5, NR3C1, CCR1, MMP3, EGR1, CKS1B, IL9, RBP1, RAF1, VWF, LPAR4, SLIT2, PPP1R2C, RGS4, NUDT6, SQSTM1, NCOR1, RBM45, CXCL12, ERRFI1, ZFP42, SALL4, H4C1, MED1, CTLA4,
MED14, L1CAM, SLCO6A1, RXFP1, MSMB, MTOR, CD200R1, TSHZ1, PDIA3, PLK1, CPM, FGF1, PPARA, PSMD9, TNFRSF21, AKR1C3, NTRK3, ID2, ADAM17, TMT1A, P2RY6, CAPN7, OPRM1, SLPI, LCN2,
C3, CYP3A4, IGFBP7, NOS2, LOXL4, FOXD3, PHB2, CDX1, IL7R, ACVR1B, NECTIN3, ENO1, TLR3, QRSL1, THOC6, TAC1, IL25, IGF1, PRL, ALPP, CYP2R1, NTF4, MSH2, CD14, FOXP1,
ANKH, PIK3CD, IGFBP3, ALOX5, ROCK1, COMT, POLD1, H4C2, STS, ATM, ACTB, SRC, TFDP1, TGFBI, HSD17B3

Gene set: Endometriosis
The growth of functional endometrial tissue in anatomic sites outside the uterine body. It most often occurs in the pelvic organs. (Experimental Factor Ontology, EFO_0001065)
Link: https://www.disgenet.org/browser/0/1/0/C0857094
